Gene list: spermatid development
Species: Homo sapiens
Database: Harmonizome dataset GO Biological Process Annotations 2015
Description: The process whose specific outcome is the progression of a spermatid over time, from its formation to the mature structure. (Gene Ontology, GO_0007286)
Link: http://amigo.geneontology.org/amigo/term/GO:0007286
Set type: biological process

Genes (57):
- STRBP (spermatid perinuclear RNA binding protein)
- REC8 (REC8 meiotic cohesin complex component)
- SPO11 (SPO11 initiator of meiotic double strand breaks)
- KIT (KIT proto-oncogene, receptor tyrosine kinase)
- PANK2 (pantothenate kinase 2)
- SLIRP (SRA stem-loop interacting RNA binding protein)
- SPANXB1 (SPANX family member B1)
- PLD6 (phospholipase D family member 6)
- ADAD1 (adenosine deaminase domain containing 1)
- DPY19L2 (dpy-19 like 2)
- NECTIN2 (nectin cell adhesion molecule 2)
- RNF17 (ring finger protein 17)
- OCA2 (OCA2 melanosomal transmembrane protein)
- ODF2 (outer dense fiber of sperm tails 2)
- JAM3 (junctional adhesion molecule 3)
- TDRD5 (tudor domain containing 5)
- PDILT (protein disulfide isomerase like, testis expressed)
- SPAG6 (sperm associated antigen 6)
- KLHL10 (kelch like family member 10)
- NME5 (NME/NM23 family member 5)
- CEP57 (centrosomal protein 57)
- ZFP42 (ZFP42 zinc finger protein)
- HOOK1 (hook microtubule tethering protein 1)
- SIX5 (SIX homeobox 5)
- RAN (RAN, member RAS oncogene family)
- RNF8 (ring finger protein 8)
- AFF4 (ALF transcription elongation factor 4)
- DMC1 (DNA meiotic recombinase 1)
- TSSK1B (testis specific serine kinase 1B)
- YBX2 (Y-box binding protein 2)
- CCNB1IP1 (cyclin B1 interacting protein 1)
- PACRG (parkin coregulated)
- QKI (QKI, KH domain containing RNA binding)
- TRIP13 (thyroid hormone receptor interactor 13)
- STK11 (serine/threonine kinase 11)
- DHH (desert hedgehog signaling molecule)
- TSSK2 (testis specific serine kinase 2)
- MKKS (MKKS centrosomal shuttling protein)
- DDX25 (DEAD-box helicase 25)
- PIWIL1 (piwi like RNA-mediated gene silencing 1)
- BBS4 (Bardet-Biedl syndrome 4)
- NUP210L (nucleoporin 210 like)
- PTCHD3 (patched domain containing 3 (gene/pseudogene))
- ING2 (inhibitor of growth family member 2)
- CAPZA3 (capping actin protein of muscle Z-line subunit alpha 3)
- GALNTL5 (polypeptide N-acetylgalactosaminyltransferase like 5)
- HSPA2 (heat shock protein family A (Hsp70) member 2)
- FNDC3A (fibronectin type III domain containing 3A)
- MEI1 (meiotic double-stranded break formation protein 1)
- CIB1 (calcium and integrin binding 1)
- INSL6 (insulin like 6)
- ZMYND15 (zinc finger MYND-type containing 15)
- CELF1 (CUGBP Elav-like family member 1)
- TNP1 (transition protein 1)
- DDIAS (DNA damage induced apoptosis suppressor)
- FSCN3 (fascin actin-bundling protein 3)
- FANCG (FA complementation group G)
